GO term: translation release factor activity
Species: Pseudomonas aeruginosa PAO1
Database: Gene Ontology annotations
Description: Involved in catalyzing the release of a nascent polypeptide chain from a ribosome.
Identifier: GO:0003747
Parent terms: is a translation termination factor activity
Child terms with annotated genes: translation release factor activity, codon specific (3); translation release factor activity, codon nonspecific (1)
Aspect: molecular function
Evidence codes: IEA electronic annotation

Genes annotated directly: enables, IEA (4):
PA0868, PA5470, prfA, prfB

Further genes annotated to more specific terms (1):
- prfC (peptide chain release factor 3)
